# mitochondrion inheritance

Organism: Dictyostelium discoideum
Source: Gene Ontology annotations
Aspect: biological process
Evidence codes: IEA electronic annotation

The distribution of mitochondria, including the mitochondrial genome, into daughter cells after mitosis or meiosis, mediated by interactions between mitochondria and the cytoskeleton.

Genes annotated directly (1):
- DDB_G0289465 (hypothetical protein): involved in, IEA

Identifier: GO:0000001
Synonyms: mitochondrial inheritance
Parent terms: is a organelle inheritance; is a mitochondrion distribution
